# protein depolymerization

Organism: Bos taurus
Source: Gene Ontology annotations
Aspect: biological process
Evidence codes: IEA electronic annotation

The process in which protein polymers, compounds composed of a large number of component monomers, are broken down. Depolymerization occurs by the successive removal of monomers from an existing poly- or oligomeric protein.

Genes annotated directly (1):
- VPS4B (vacuolar protein sorting 4 homolog B): involved in, IEA

Further genes annotated to more specific terms (23):
DSTN, STMN3, MICAL3, KIF18B, GSN, TWF1, VIL1, KIF2C, KIF24, KIF2A, MICAL2, KIF2B, STMND1, STMN1, KIF18A, F1N1C2, A0A3Q1LQQ1, MICAL1, NCKAP5L, CFL1, KATNB1, CFL2, WDR1

Identifier: GO:0051261
Synonyms: protein polymer breakdown; protein polymer catabolic process; protein polymer catabolism; protein polymer degradation
Parent terms: is a protein-containing complex disassembly
Child terms with annotated genes: microtubule depolymerization (13); actin filament depolymerization (10)
